GO term: piRNA binding
Species: Sus scrofa
Database: Gene Ontology annotations
Description: Binding to a piRNA, a Piwi-associated RNA, a 24- to 30-nucleotide RNA derived from repeat or complex DNA sequence elements and processed by a Dicer-independent mechanism.
Identifier: GO:0034584
Synonyms: Piwi-associated RNA binding
Parent terms: is a regulatory RNA binding
Aspect: molecular function
Evidence codes: IBA biological aspect of ancestor; IEA electronic annotation

Genes annotated directly (4):
- PIWIL1 (piwi like RNA-mediated gene silencing 1): enables, IBA; IEA
- LOC102165761 (heterogeneous nuclear ribonucleoprotein U): enables, IEA
- PIWIL2 (piwi like RNA-mediated gene silencing 2): enables, IBA; IEA
- PIWIL3 (piwi like RNA-mediated gene silencing 3): enables, IBA
